Organism: Homo sapiens
Source: Probes & Drugs

Targets (4):
- MURE: covalent
- MURD: covalent
- MURB: covalent
- CAVIN4 (caveolae associated protein 4): covalent

Compound: PD138939
